Transcription factor: ZNF208 (zinc finger protein 208)
Species: Homo sapiens
Database: ChEA3 tissue library, liver
Content: genes co-expressed with the factor in samples of this tissue

Co-expressed genes (300):
ZNF676 FTH1P5 RPS4XP21 WNT2B RPS4XP17 MTRNR2L13 EEF1A1P15 ELAVL2 RP11-147K6.2 ZNF793 RP11-538P18.1 RP11-126D17.1 RP6-29D12.3 GDF6 RPS15AP9 EEF1A1P12 RP11-214N15.5 RP11-313E4.1 RPS23P7 FAT3 RPL30P14 RPL7P5 SUCLA2P3 TTN RP11-344H11.5
RP11-204K16.1 RPL36AP6 RP11-272G22.2 AC068137.13 PRTG AC092013.1 CLCA3P AC108039.1 ZNF891 AC099535.4 EEF1A1P16 RPSAP28 RP11-369G6.2 SAR1AP1 EEF1A1P17 RP11-697N18.1 LRP1B KRT8P4 SOX11 FREM2 SEPTIN7P8 AP000304.12 RPL4P4 RP11-215P8.1 RP11-416L21.2
MYL6P2 PGAM1P9 AC009413.2 EEF1A1P10 COX5BP1 ZNF43 PLEKHG4B CDH8 RBM20 UNC5C ZNF519 EEF1A1P7 RP11-343B5.1 RPL17P25 RPL4P3 ZNF714 RPSAP31 RP11-93M12.1 MEIS2 CTB-85P21.1 NPM1P43 RP11-296A18.5 AC006445.6 NBEA FTH1P2
AF131215.1 RP11-3L10.3 RP11-305L7.5 RPS19P1 RIMS2 PAICSP2 RPS8P6 RP11-229A12.2 RP11-3L10.2 PCDH9 GUCY1A2 CROCCP3 ZNF382 RP11-364B6.2 NANOG RP11-388B24.4 PIK3C3 ZNF605 RPSAP11 RP11-560G2.2 TMEM132B ZNF608 WASF1 VDAC1P3 H2BP1
ZNF829 RP11-9J18.1 CSPG4P12 OR56A1 CFAP92 CHST6 ZNF154 TSPAN10 ZNF583 RP11-613H2.2 SIX6 ZNF283 WTIP CTD-2538A21.1 SHC1P1 VDAC1P10 AC092573.2 ZNF257 RP3-486I3.4 XKR5 CCT4P1 ZNF766 ZNF383 ZNF19 ZNF260
ZNF883 RPL34P33 AC079305.5 RP11-58E21.1 RP11-87O11.1 ZNF345 GUSBP1 PCDH11X SLIT2 RPS3AP22 ATCAY RP11-307I14.2 SVOP RP11-252A24.2 RPL10P1 HLA-L PTP4A1P2 GLB1L3 TET1 DISP2 ANKRD45 MTRNR2L11 BTF3P7 IRX1 SMAD2
GUSBP2 EEF1A1P29 ZNF718 BCAS4 CCDC180 H2BP2 AC156455.2 MTRNR2L4 PPP2R2B ZNF708 RP11-551L14.4 PGAM1P2 RP11-361A23.3 XKR4 RP11-680E19.1 ZNF544 SRGAP3 FSIP2 METTL6 TPM1 PGM5P2 TRIL ZNF785 RP11-44N17.2 RP11-823P9.3
FSTL5 RP11-452K20.1 ZNF969P RP11-52I18.1 MAGI2 RAD23BP2 PCDH7 TAOK1 RP11-10O17.1 TLL1 RNFT2 ZC3H6 WDR93 CTD-2554C21.2 INSL6 IFT38 RP3-449O17.1 MCF2L2 ZNF99 HTRA4 ZFP90 RPL17P20 ATP1A4 AP000619.6 FRG1HP
ARL17B ZNF8 CERS6 EEF1A1P5 MTRNR2L6 AC025335.1 RP11-153M7.3 KIAA2012 GS1-590J6.2 FER RP11-543B16.2 ZNF286A DNAI4 MGAT4C MDS2 EEF1B2P2 LASP1NB ZNF774 ZNF141 GAN ZC3H12B OAZ3 ZNF347 RP11-507M3.1 TMEM67
CHST12 PRR4 DIS3L2 CREB1 GTF2F2P1 POLR1HASP NXPH2 ZNF765 BP-2189O9.2 SFRP2 RP11-153I24.5 CCDC122 UHRF2P1 AC129778.2 RP11-308D16.2 FAM153B RP11-755J8.1 RP5-1063M23.3 RPL23AP87 C2orf92 MTND4P1 EFCAB3 SLC71A3P MRLN TMEM209
TSGA13 USP49 EFCAB11 XX-CR54.1 NBEAP3 DYNC2H1 PDPR KIF27 RP11-588H23.5 ZNF555 PUS7L ZNF506 ZNF431 SENP8 ZNF426 DFFA TMEM191C ADIPOQ BAGE2 CH17-472G23.2 FAT2 KNOP1 CA5B SCG3 ZNF529
RP11-307A17.2 PABPC5 UBE2Q2P2 HMGN2P46 CASP8AP2 REG3G MTRNR2L1 WWP1P1 CDV3P1 SSBP2 ANKRD20A3P MOCS3 PFN1P10 TMPRSS11BNL TLCD3B FHOD3 SLC25A24P1 FAM227A RP11-726G1.1 USP3 SLC26A8 PRDM5 LRRC37A9P HNRNPH1P2 COP1P1
